# vitamin D catabolic process

Organism: Mus musculus
Source: Gene Ontology annotations
Aspect: biological process
Evidence codes: IBA biological aspect of ancestor; IDA direct assay; IEA electronic annotation; ISO sequence orthology; ISS sequence or structural similarity

The chemical reactions and pathways resulting in the breakdown of vitamin D, any of a group of related, fat-soluble compounds that are derived from delta-5,7 steroids and play a central role in calcium metabolism. Specific forms of vitamin D include calciferol (ergocalciferol; vitamin D2) and cholecalciferol (calciol; vitamin D3).

Genes annotated directly (3):
- Fgf23 (fibroblast growth factor 23): involved in, IEA; ISO
- Cyp24a1 (cytochrome P450, family 24, subfamily a, polypeptide 1): involved in, ISS; IBA; ISO; IEA
- Cyp27b1 (cytochrome P450, family 27, subfamily b, polypeptide 1): involved in, IDA PMID:9295274; IBA; ISO

Identifier: GO:0042369
Synonyms: vitamin D breakdown; vitamin D catabolism; vitamin D degradation
Parent terms: is a steroid catabolic process; is a vitamin D metabolic process; is a fat-soluble vitamin catabolic process
